KCNMB1 (Homo sapiens): relations recorded in MSigDB transcription factor motif sets

KCNMB1 has its expression controlled by AR; PAX4; REPIN1; SREBF1; SRF.